# thalamic nucleus

Organism: Mus musculus
Source: Alliance of Genome Resources curated wild-type expression
Aspect: anatomical structure

Genes expressed here (101):
- Alk (anaplastic lymphoma kinase): (TS23, RNA in situ) PMID:37291945
- Alkal2 (ALK and LTK ligand 2): (TS23, RNA in situ) PMID:37291945
- C1ql3 (C1q-like 3): (TS28, RNA in situ) PMID:20525073
- Calb2 (calbindin 2): (TS26, immunohistochemistry) PMID:17159139; (TS26, immunohistochemistry) PMID:22371696; 2 more
- Calu (calumenin): (TS28, immunohistochemistry) PMID:22178608
- Cbln1 (cerebellin 1 precursor protein): (TS28, RNA in situ) PMID:16930405
- Cbln2 (cerebellin 2 precursor protein): (TS28, RNA in situ) PMID:16930405; (TS26, RNA in situ) PMID:28558017
- Cbln4 (cerebellin 4 precursor protein): (TS28, RNA in situ) PMID:16930405; (TS26, RNA in situ) PMID:28558017
- Cdh10 (cadherin 10): (TS28, RNA in situ) PMID:21862448
- Cdh12 (cadherin 12): (TS27, RNA in situ) PMID:20723620
- Cdh22 (cadherin 22): (TS27, RNA in situ) PMID:20723620
- Cdh6 (cadherin 6): (TS26, RNA in situ) PMID:22371696
- Cdkn1c (cyclin dependent kinase inhibitor 1C): (TS23, RNA in situ) PMID:21192082
- Chst2 (carbohydrate sulfotransferase 2): (TS23, RNA in situ) PMID:21192082
- Cnr1 (cannabinoid receptor 1): (TS28, RNA in situ) PMID:20537985
- Cul5 (cullin 5): (TS28, knock-in reporter) PMID:30269386; (TS27, knock-in reporter) PMID:30269386; 2 more
- Cxadr (coxsackie virus and adenovirus receptor): (TS27, RNA in situ) PMID:10814828
- Ddx3x (DEAD box helicase 3, X-linked): (TS28, RNA in situ) PMID:8948440
- Dkk3 (dickkopf WNT signaling pathway inhibitor 3): (TS25, RNA in situ) PMID:15527894
- Epha5 (Eph receptor A5): (TS28, knock-in reporter) PMID:19326470
- Epha8 (Eph receptor A8): (TS23, RNA in situ) PMID:21192082
- Foxp1 (forkhead box P1): (TS23, RNA in situ) PMID:14980377; (TS28, RNA in situ) PMID:14980377
- Gbx2 (gastrulation brain homeobox 2): (TS27, RNA in situ) PMID:11306624; (TS23, RNA in situ) PMID:14643680; 2 more
- Gfra1 (glial cell line derived neurotrophic factor family receptor alpha 1): (TS23, RNA in situ) PMID:21192082
- Gpr155 (G protein-coupled receptor 155): (TS28, RNA in situ) PMID:20537985
- Gtf2ird1 (general transcription factor II I repeat domain-containing 1): (TS28, knock-in reporter) PMID:17239664
- Htr1a (5-hydroxytryptamine (serotonin) receptor 1A): (TS24, RNA in situ) PMID:16824687; (TS27, RNA in situ) PMID:16824687; 1 more
- Htr1b (5-hydroxytryptamine (serotonin) receptor 1B): (TS27, RNA in situ) PMID:16824687; (TS22, RNA in situ) PMID:16824687; 1 more
- Htr1d (5-hydroxytryptamine (serotonin) receptor 1D): (TS22, RNA in situ) PMID:16824687; (TS27, RNA in situ) PMID:16824687; 1 more
- Htr1f (5-hydroxytryptamine (serotonin) receptor 1F): (TS27, RNA in situ) PMID:16824687; (TS22, RNA in situ) PMID:16824687; 1 more
- Id2 (inhibitor of DNA binding 2): (TS24, RNA in situ) PMID:8989524
- Id4 (inhibitor of DNA binding 4): (TS24, RNA in situ) PMID:8989524
- Iglon5 (IgLON family member 5): (TS28, RNA in situ) PMID:34599206; (TS27, RNA in situ) PMID:34599206; 1 more
- Igsf9b (immunoglobulin superfamily, member 9B): (TS27, RNA in situ) PMID:28558017
- Jph3 (junctophilin 3): (TS28, RNA in situ) PMID:14559359
- Jph4 (junctophilin 4): (TS28, RNA in situ) PMID:14559359
- Kitl (kit ligand): (TS23, RNA in situ) PMID:21192082
- Lhx2 (LIM homeobox protein 2): (TS26, RNA in situ) PMID:22371696
- Lhx9 (LIM homeobox protein 9): (TS28, RNA in situ) PMID:9880598; (TS27, RNA in situ) PMID:11306624
- Lmo4 (LIM domain only 4): (TS25, RNA in situ) PMID:10512198; (TS27, RNA in situ) PMID:10512198
- Lsamp (limbic system-associated membrane protein): (TS27, RNA in situ) PMID:34599206; (TS24, RNA in situ) PMID:34599206
- Ltk (leukocyte tyrosine kinase): (TS23, RNA in situ) PMID:37291945
- Mef2a (myocyte enhancer factor 2A): (TS28, immunohistochemistry) PMID:9013788
- Mgat5b (mannoside acetylglucosaminyltransferase 5, isoenzyme B): (TS28, RNA in situ) PMID:22715095
- Mir708 (microRNA 708): (TS24, RNA in situ) PMID:30578296; (TS22, RNA in situ) PMID:30578296
- Ndn (necdin, MAGE family member): (TS28, immunohistochemistry) PMID:24039599
- Nefh (neurofilament, heavy polypeptide): (TS28, RNA in situ) PMID:7720210
- Nefl (neurofilament, light polypeptide): (TS27, RNA in situ) PMID:7720210
- Nefm (neurofilament, medium polypeptide): (TS27, RNA in situ) PMID:7720210
- Negr1 (neuronal growth regulator 1): (TS27, RNA in situ) PMID:34599206; (TS24, RNA in situ) PMID:34599206
- Neurog2 (neurogenin 2): (TS26, RNA in situ) PMID:22371696
- Nhlh2 (nescient helix loop helix 2): (TS23, RNA in situ) PMID:21192082
- Nkx2-1 (NK2 homeobox 1): (TS23, RNA in situ) PMID:12948657
- Nog (noggin): (TS23, RNA in situ) PMID:21192082
- Nos1 (nitric oxide synthase 1, neuronal): (TS27, immunohistochemistry) PMID:22262671
- Nr1d1 (nuclear receptor subfamily 1, group D, member 1): (TS23, RNA in situ) PMID:21192082
- Ntm (neurotrimin): (TS27, RNA in situ) PMID:34599206; (TS24, RNA in situ) PMID:34599206
- Ntng1 (netrin G1): (TS26, RNA in situ) PMID:28558017
- Ogfrl1 (opioid growth factor receptor-like 1): (TS28, RNA in situ) PMID:21862448
- Omg (oligodendrocyte myelin glycoprotein): (TS28, immunohistochemistry) PMID:19892785
- Opcml (opioid binding protein/cell adhesion molecule-like): (TS27, RNA in situ) PMID:34599206; (TS24, RNA in situ) PMID:34599206
- Ostf1 (osteoclast stimulating factor 1): (TS28, knock-in reporter) PMID:28936620
- Pag1 (phosphoprotein associated with glycosphingolipid microdomains 1): (TS28, RNA in situ) PMID:21915273
- Plp1 (proteolipid protein (myelin) 1): (TS27, immunohistochemistry) PMID:12966208
- Pls3 (plastin 3 (T-isoform)): (TS28, RNA in situ) PMID:21862448
- Prkaca (protein kinase, cAMP dependent, catalytic, alpha): (TS28, RNA in situ) PMID:2619996
- Prkar1a (protein kinase, cAMP dependent regulatory, type I, alpha): (TS28, RNA in situ) PMID:2619996
- Prkcd (protein kinase C, delta): (TS28, RNA in situ) PMID:1477958
- Prkcq (protein kinase C, theta): (TS22, RNA in situ) PMID:11335134
- Prmt8 (protein arginine N-methyltransferase 8): (TS28, immunohistochemistry) PMID:19576965
- Prox1 (prospero homeobox 1): (TS23, RNA in situ) PMID:21192082
- Ptprk (protein tyrosine phosphatase receptor type K): (TS28, RNA in situ) PMID:9510027
- Ptpru (protein tyrosine phosphatase receptor type U): (TS28, RNA in situ) PMID:9510027
- Rcan2 (regulator of calcineurin 2): (TS25, immunohistochemistry) PMID:21862448
- Reln (reelin): (TS28, RNA in situ) PMID:9182958
- Rora (RAR-related orphan receptor alpha): (TS28, RNA in situ) PMID:9220474
- Sall3 (spalt like transcription factor 3): (TS28, RNA in situ) PMID:8798152
- Sdk2 (sidekick cell adhesion molecule 2): (TS27, RNA in situ) PMID:28558017
- Sema4f (sema domain, immunoglobulin domain (Ig), TM domain, and short cytoplasmic domain): (TS27, RNA in situ) PMID:21945643; (TS28, RNA in situ) PMID:21945643; 1 more
- Sema5a (sema domain, seven thrombospondin repeats (type 1 and type 1-like), transmembrane domain (TM) and short cytoplasmic domain, (semaphorin) 5A): (TS23, RNA in situ) PMID:21192082
- Sema6c (sema domain, transmembrane domain (TM), and cytoplasmic domain, (semaphorin) 6C): (TS28, RNA in situ) PMID:17029982; (TS24, RNA in situ) PMID:17029982; 1 more
- Serpinb6a (serine (or cysteine) peptidase inhibitor, clade B, member 6a): (TS27, RNA in situ) PMID:9875564
- Slc17a6 (solute carrier family 17 (sodium-dependent inorganic phosphate cotransporter), member 6): (TS24, RNA in situ) PMID:31872525
- Slc29a4 (solute carrier family 29 (nucleoside transporters), member 4): (TS28, immunohistochemistry) PMID:17408864
- Slc8a1 (solute carrier family 8 (sodium/calcium exchanger), member 1): (TS28, RNA in situ) PMID:21862448
- Slitrk6 (SLIT and NTRK-like family, member 6): (TS28, RNA in situ) PMID:14643680; (TS23, RNA in situ) PMID:21192082
- Smarca1 (SNF2 related chromatin remodeling ATPase 1): (TS28, RNA in situ) PMID:11359880
- Socs2 (suppressor of cytokine signaling 2): (TS25, RNA in situ) PMID:10867663; (TS22, RNA in situ) PMID:10867663
- Sorcs2 (sortilin-related VPS10 domain containing receptor 2): (TS28, RNA in situ) PMID:24715575
- Sorcs3 (sortilin-related VPS10 domain containing receptor 3): (TS24, RNA in situ) PMID:24715575; (TS22, RNA in situ) PMID:24715575
- Sox14 (SRY (sex determining region Y)-box 14): (TS23, RNA in situ) PMID:21192082
- Spock3 (sparc/osteonectin, cwcv and kazal-like domains proteoglycan 3): (TS28, RNA in situ) PMID:25138526; (TS27, RNA in situ) PMID:25138526
- St8sia2 (ST8 alpha-N-acetyl-neuraminide alpha-2,8-sialyltransferase 2): (TS28, RNA in situ) PMID:9231707
- Tcf7l2 (transcription factor 7 like 2, T cell specific, HMG box): (TS24, RNA in situ) PMID:31872525
- Timeless (timeless circadian clock 1): (TS28, RNA in situ) PMID:9891984
- Tnk2 (tyrosine kinase, non-receptor, 2): (TS28, RNA in situ) PMID:16052498
- Wnt3 (WNT family member 3): (TS28, RNA in situ) PMID:1363370
- Zeb2 (zinc finger E-box binding homeobox 2): (TS28, RNA in situ) PMID:15006694
- Zfhx2 (zinc finger homeobox 2): (TS28, immunohistochemistry) PMID:23300874
- Zic1 (zinc finger protein of the cerebellum 1): (TS24, RNA in situ) PMID:11756505
- Zic2 (zinc finger protein of the cerebellum 2): (TS24, RNA in situ) PMID:11756505

Further genes annotated to more specific terms (136):
Acp2, Adam11, Adcy1, Adcy2, Adcy8, Adgrl1, Ahi1, Alcam, Asic2, Atp9b, Auts2, Bcat1, Bcl11a, Bsg, C1ql2, Cadps, Cadps2, Calb1, Camk1, Casp3, Cited1, Cln3, Cln5, Cntn2, Cntn5,
Cntn6, Crh, Crhr1, Cygb, Dixdc1, Dlx5, Dmrtb1, Ecel1, Efna5, Elmo1, Elmo2, Epha4, Epha7, Erbb4, Esr2, Esrrg, Fam124b, Fam3c, Fgf13, Flrt2, Flt3, Foxp2, Fras1, Fstl1, Gad1,
Gpr151, Gpr26, Gpr85, Grik1, Grik2, Grin3a, Grm8, Hapln4, Herc2, Hspb8, Isl1, Kcnip1, Kcnip2, Kirrel3, Lingo1, Manf, Mapk10, Mecp2, Med1, Mir137, Mtmr2, Neo1, Nexmif, Ntn4, Pcdh11x,
Pcsk2, Plagl1, Plppr1, Prkacb, Prkar1b, Prkar2a, Prkar2b, Prokr2, Ptchd1, Ptprd, Ptprg, Pvalb, Rack1, Rbfox3, Rgma, Rgmb, Robo1, Rorb, Runx1t1, Rxfp3, Scgn, Six3, Six6, Slc12a5, Slc17a5,
Slc18a2, Slc1a2, Slc1a3, Slc30a3, Slc6a4, Sobp, Spire1, Spp1, Srgap1, Srgap3, Sst, Stxbp6, Sv2a, Tafa1, Tenm2, Tenm3, Tenm4, Tipin, Tlr7, Tpp1, Trerf1, Trim67, Tspan5, Tuba8, Tubb3,
Ulk4, Unc5b, Unc5c, Unc5d, Uqcc1, Uri1, Usp8, Wfs1, Wif1, Zbtb16, Zdhhc2

Identifier: EMAPA:35859
Parent terms: is a brain nucleus; part of thalamus
Child terms with annotated genes: anterior dorsal thalamic nucleus (24); anterior ventral thalamic nucleus (22); basal ventral medial thalamic nucleus (5); central medial thalamic nucleus (15); central thalamic nucleus (1); medial dorsal thalamic nucleus (24); medial geniculate nucleus (29); paraventricular thalamic nucleus (59); posterior thalamic nucleus (27); reticular thalamic nucleus (74); ventral posterior lateral thalamic nucleus (33); ventral posterior medial thalamic nucleus (32); anterior medial thalamic nucleus (4); lateral dorsal thalamic nucleus (20); lateral posterior thalamic nucleus (25); ventral medial thalamic nucleus (13)
